Organism: Caenorhabditis elegans
Source: WormBase phenotype annotations

Genes whose perturbation gives this phenotype (2):
- M117.3 (14-3-3 domain-containing protein): (RNAi) WBPaper00041129
- par-5 (14-3-3 domain-containing protein;14-3-3-like protein 1): (RNAi) WBPaper00041129

Phenotype: RME-1 recycling endosome morphology variant
Any variation in the form or composition of membrane bound organelles, known as recycling endosomes, positive for the endocytosis protein RME-1, that traffic material from early endosomes back to the plasma membrane of the cell, thereby recycling recently endocytosed material to be reused at the plasma membrane.
Identifier: WBPhenotype:0002110
Parent terms: is a recycling endosome morphology variant
